Organism: Rattus norvegicus
Source: Gene Ontology annotations
Aspect: biological process
Evidence codes: IDA direct assay

Genes annotated directly (1):
- Git1 (GIT ArfGAP 1): involved in, IDA PMID:16439353

GO term: negative regulation of ARF protein signal transduction
Any process that stops, prevents, or reduces the frequency, rate or extent of ARF protein signal transduction.
Identifier: GO:0032013
Synonyms: down regulation of ARF protein signal transduction; down-regulation of ARF protein signal transduction; downregulation of ARF protein signal transduction
Parent terms: is a regulation of ARF protein signal transduction; is a negative regulation of small GTPase mediated signal transduction
Regulates: negatively regulates ARF protein signal transduction
